# hindbrain development

Organism: Gallus gallus
Source: Gene Ontology annotations
Aspect: biological process
Evidence codes: IEA electronic annotation

The process whose specific outcome is the progression of the hindbrain over time, from its formation to the mature structure. The hindbrain is the posterior of the three primary divisions of the developing chordate brain, or the corresponding part of the adult brain (in vertebrates, includes the cerebellum, pons, and medulla oblongata and controls the autonomic functions and equilibrium).

Genes annotated directly: involved in, IEA (6):
BMP5 BMP7 CTNNB1 KDM2B PTF1A WLS

Further genes annotated to more specific terms (35):
- NEUROD1 (neuronal differentiation 1)
- GRID2 (glutamate ionotropic receptor delta type subunit 2)
- FOXP2 (forkhead box P2)
- NRP1 (neuropilin 1)
- OPHN1 (oligophrenin 1)
- EN1 (engrailed homeobox 1)
- SEZ6L (seizure related 6 homolog like)
- CLP1 (cleavage and polyadenylation factor I subunit 1)
- CD3E (CD3 epsilon subunit of T-cell receptor complex)
- AGTPBP1 (ATP/GTP binding protein 1)
- ARL13B (ADP ribosylation factor like GTPase 13B)
- RARA (retinoic acid receptor alpha)
- DLL1 (delta like canonical Notch ligand 1)
- CEND1 (cell cycle exit and neuronal differentiation 1)
- ATF2 (activating transcription factor 2)
- LOC107049953 (semaphorin-4C-like)
- PHOX2B (paired like homeobox 2b)
- ZNF365 (zinc finger protein 365)
- PROX1 (prospero homeobox 1)
- NAV2 (neuron navigator 2)
- UQCRQ (ubiquinol-cytochrome c reductase complex III subunit VII)
- CBLN1 (cerebellin 1 precursor)
- KIF14 (kinesin family member 14)
- KCNE1 (potassium voltage-gated channel subfamily E regulatory subunit 1)
- NEUROD2 (neuronal differentiation 2)
- FAIM2 (Fas apoptotic inhibitory molecule 2)
- WHRN (whirlin)
- TRNP1 (TMF1-regulated nuclear protein 1)
- HSPA5 (heat shock 70kDa protein 5 (glucose-regulated protein, 78kDa))
- SHH (sonic hedgehog)
- TTBK2 (tau tubulin kinase 2)
- NOG (noggin)
- FZD4 (frizzled class receptor 4)
- LOC101748577 (uncharacterized LOC101748577)
- LHX1 (LIM homeobox 1)

Identifier: GO:0030902
Synonyms: rhombencephalon development
Parent terms: is a animal gross anatomical part developmental process; part of brain development
Child terms with annotated genes: cell differentiation in hindbrain (10); cell proliferation in hindbrain (1); cell migration in hindbrain (5); rhombomere development (2); medulla oblongata development (3); hindbrain morphogenesis (16); hindbrain maturation (1); fourth ventricle development (1); metencephalon development (29)
